Organism: Homo sapiens
Source: Probes & Drugs

Targets (4):
- ADORA1 (adenosine A1 receptor): covalent; biochemical pActivity 8.06
- ADORA2A (adenosine A2a receptor): biochemical pActivity 6.78
- ADORA2B (adenosine A2b receptor): biochemical pActivity 7.58
- ADORA3 (adenosine A3 receptor): biochemical pActivity 8.31

Compound: PD224673
